Organism: Homo sapiens
Source: Harmonizome dataset DISEASES Text-mining Gene-Disease Association Evidence Scores
Set type: disease
Association: gene-disease associations from automated text-mining of biomedical literature
Measurement: association by text-mining

Genes (2229):
KRAS, NRAS, HRAS, MLH1, MSH2, TP53, TYMS, EGFR, PTGS2, MSH6, PMS2, APC, DPYD, CDH1, NTN1, PIK3CA, MUTYH, KRT20, TOP1, CCND1, VEGFA, AKT1, CASP3, BAX, APOLD1,
LGR5, TYMP, DCC, CD44, CDX2, PROM1, BIRC5, MMP7, HNF4A, SMAD4, CA7, MUC2, UGT1A1, PCNA, PTEN, MTHFR, PMS1, CDKN2A, UGT1A6, MMP9, CTNNB1, ERBB2, MMP2, CDKN1A, SMUG1,
SRC, ODC1, EPCAM, NEUROG1, NEO1, GSTA1, IL2, ZNF135, GSTA2, GSTA4, TGFB1, ERCC1, REEP5, TNFSF10, TGFBR2, CACNA1G, GSTA3, IGF1, MSH3, GSTM1, UMPS, STAT3, BCL2L1, CD86, GSTP1,
GAST, MACC1, IGF2, IKZF3, KRT7, RUNX3, MUC1, CRABP1, CASP8, IGFBP3, ABCB1, AXIN2, XRCC1, IFNA1, PPARG, CEACAM5, IGF1R, CD4, SEPTIN9, CASP9, MIR21, TIMP1, MTOR, DNMT3B, PLAU,
AREG, VDR, FLT1, AXIN1, EPHB2, CCNB1, MLH3, JUN, MET, UNC5A, CEACAM6, PARP1, HPGD, ALPG, ALPP, GSTT4, GSTT1, ALPL, ALB, UGT1A7, ITGA2, ANXA5, TNF, SFRP2, ERCC2,
FN1, ESR2, CDX1, SLC35A2, CES2, HIF1A, VEGFC, NQO1, FASLG, IL6, OGG1, GPX2, XIAP, RNF43, FOXP3, SMAD7, CRP, DACH1, MIR31, LGALS3, HLTF, KDR, UGT1A10, BRCA1, UGT1A9,
ESR1, PKM, HDAC9, DNTT, EREG, MIR145, BMPR1A, CYP1A1, CYP1A2, CDK2, ACTB, MGMT, UNC5C, MDM2, LEP, ENPP7, NAT2, INS, NOCT, NOTCH1, ERBB3, GCNA, TERT, WNT3A, ACTG1,
UGT1A8, WIF1, CHEK2, KLF4, FPGS, CLDN7, H3-3B, H3-3A, DNMT1, H3-7, UPP1, BCL2, LEF1, ZHX2, FOS, CHFR, PTGS1, GUSB, MMP1, UNC5B, HPGDS, SFRP1, DCLK1, PPARD, SELE,
MUC5B, SMAD2, CD34, LOX, CALCOCO2, UGT1A5, NAT1, CLDN1, WNT5A, CHEK1, TOMM34, GPX1, VANGL1, CSF2, RASSF1, APAF1, CEACAM1, FZD7, ICAM1, UGT1A4, CSN1S1, ABCG2, SST, TGFBR1, CDK4,
HBA1, TNFRSF10B, BRCA2, S100A4, FASN, CYP2W1, HBA2, UGT1A3, MYC, CDKN1B, GRPR, PTPRD, ZEB1, CA9, SULT1A1, IL1B, EIF2AK3, XRCC3, CDC25C, H2AX, GSK3B, TIMP2, GPX4, MTR, NCAM1,
PDCD4, TPBG, FGD1, TNS1, CDC42, DHFR, HSPA4, CXCL12, BRAF, KRT19, GRP, FGF2, RAC1, CTSB, PLG, HDAC1, AURKA, CCKBR, MIR17, CAT, CXCL8, CYP2E1, HLA-A, EXO1, HIC1,
MAPK8, RAC3, GPX5, SOD2, CTSD, PTPN12, KLK3, GAPDH, IGHV3-30, CD68, CDH3, DVL1, B3GAT2, GPA33, SFRP5, PTPN11, PEBP1, CD24, GUCY2C, TMEFF2, LGALS7, SCN10A, GREM1, CSK, CDK8,
COL18A1, PGF, PTGER4, EPHX1, SLC2A1, VEGFB, DIABLO, DKK4, CDH17, CD55, CASR, TLR4, ASCL2, MIR215, CDK1, OLFM4, ATM, NDRG4, KRT18, ST6GAL1, NTS, HLA-B, GDF15, DKK1, IGFBP7,
CYP27B1, AURKB, BMP4, GSTT2, IGFBP2, FSCN1, PTPRT, FUT6, MIR146A, EXOSC10, GSTT2B, CASP7, TF, NEK8, EIF4EBP1, TSPAN8, SELENOS, POLE, NDRG2, MUC3A, TCF7L2, PUF60, PLA2G2A, SMAD3, TSPO,
IFNA2, CSE1L, MTRR, GZMB, SPHK1, HMGB1, BCL9L, NR1I2, REG4, GLI1, CD82, GSTM2, SELENOF, NANOG, CXCR4, PBK, ACVR2A, BMP3, MAPK3, SOX2, NOD2, GLB1, PCCA, RECK, IL10,
GALNT12, KLRK1, SPP1, ETS1, FUT4, TIMP3, COLCA1, CYP2C9, ALX4, AFP, EPHB3, PRRC2A, CASD1, TAP1, ALDH2, CRYZ, FUT3, TFF3, FHIT, MMP3, PHLPP1, RER1, DKK3, RBCK1, FBXW7,
BNIP3, TNS4, BECN1, KDM4B, CDH2, TCF7, SASH1, POU2AF3, LCK, ALOX5, TFAP2E, BIRC3, CTNND1, HDAC2, MGAT5, MS4A12, CYP1B1, PTGES, PPARA, TIAM1, CXCL1, ELAVL1, SI, ABCC2, BSG,
EPHB4, MMP14, SIAH1, MIR137, ITGB1, TJP1, HS3ST2, EGR1, MMP11, MAPK14, CARD17P, PER2, GGH, ERBB4, F2, CXCR2, BIRC2, MFAP3L, PAK1, PLK1, RET, ABCC3, RHPN2, PODXL, SLC5A8,
FZD1, SYNE1, NBPF10, SAMM50, POU2AF2, PHLPP2, B2M, PTPA, LEPR, CTNNA1, RSPO2, SATB1, PTPRJ, SNAI1, CYP24A1, PPIG, NFE2L2, TAGLN, CBS, RAD17, BMI1, ADH1B, UPRT, DVL2, CCL20,
TBX1, DKK2, AKAP12, POLD1, HSP90AA1, TFPI2, PYGB, EZH2, CYP3A4, FTH1, XRCC6, PYGL, FZD6, EPHA2, B3GAT1, CDAN1, CHPF, HLA-C, SHH, FABP6, BTRC, MUC6, NTN4, SATB2, BCL2L11,
CST5, MYCL, ADIPOR1, NFKBIA, GSR, NKD1, LGALS4, WNT2, MCM7, GGT1, BUB1, MIR192, SERPINE1, NR1H4, F3, DUSP4, FTL, ZEB2, EPHA7, PYGM, IL17C, MBD4, TNFRSF1A, IL4, FAXDC2,
THBS1, RELA, LGALS3BP, IGF2R, UBXN11, MX1, ADHFE1, BMP2, CCR7, RRM2, ETV4, SHMT1, PRF1, CES1, SLCO2A1, ALCAM, LGR6, CD247, BUB1B, MTDH, TCERG1L, CASP2, DAPK1, MUC13, ATOH1,
NONO, CHGA, XAF1, FOSL1, SIRT1, VCAM1, HPSE, STK11, JUP, PXN, GOT2, NMT1, MCM2, BAG1, FUT5, SOX9, ADAM17, MMUT, RAD51, HDAC3, TDG, CDC25A, NTN3, UTP23, ILK,
MTSS1, LGMN, NME2, CD79A, MGAM, EGFL7, ANGPT2, EZR, PLA2G1B, MRE11, KLK10, BAMBI, VCL, EPHB1, PTPN13, KDM1A, CAV1, TFAP4, TWIST1, LGALS1, LYPD3, POU5F1B, BRD8, DRAXIN, AIFM1,
AHR, CLDN3, MIR203A, MKI67, ST3GAL3, NOTCH2, CATSPER3, METAP1, SAPCD2, CDCP1, CTU1, LONP1, TFRC, MNX1, DPEP1, HSP90B1, CIP2A, PRKDC, MUC4, FGFR4, TYRO3, SND1, JAG1, PER3, HSPA9,
AMACR, LASP1, CCR6, CDH22, CTHRC1, NXN, CD80, SMO, IL15, NHERF1, RNGTT, APP, METAP1D, NME4, CD83, GGT2P, ALPI, FHL2, RB1, CTTN, FEM1B, S100A9, MIR19A, WNT10A, ITGB4,
KLK6, CDA, BIRC7, WNT6, PIDD1, SPRY2, MRGBP, S100P, GATA6, DMKN, CDK6, MYB, GART, CCR4, DLL4, DNAH8, ALOX12, IFITM1, CD276, CLOCK, XPC, STK3, TCFL5, ADIPOR2, TTR,
HP, TXN, CCNO, ITGAV, ANPEP, ZNF281, GSTM3, FURIN, GADD45A, PER1, FEN1, CHSY3, CREB5, TNC, NPR1, HPR, ACSL5, IGFBP1, S100A11, HJURP, CEACAM7, NFKB1, IFT38, STAT1, FBN2,
CLDN4, CCND2, PGR, LYVE1, AKR1B1, MCRIP2, CXCL10, LCN2, RASSF2, CACYBP, FGFR1, YES1, TENT4A, MAPK1, CCDC68, EPHA8, MCC, CALR, ENDOG, F8, AXL, MIR133B, CDH13, TRPV6, TNFRSF10A,
KLF5, QKI, MBL2, MIR221, CTLA4, PDPN, ANTXR1, LTF, TXNRD1, CD163, KLF10, MMP12, CD9, SELP, ANXA4, FGFR2, TICAM2, EPHB6, FZD10, KRT8, CBLN4, MIF, XRCC2, MAT2B, MIRLET7B,
HNRNPK, NOTCH2NLA, HMGCR, ALDH1A1, WNT1, CEACAM8, VIM, RPL18, VIP, PPP2R1B, NAA10, RAB1A, GINS4, PAOX, EFNA3, AKAP10, NME3, TNIK, METAP2, ATF3, PDGFRB, NMU, RDX, NME1, CCL2,
NOX1, FCGR3A, RETN, LPAR2, PRKN, RNASEL, ITPRID2, SOX17, TAGLN2, BTG4, CALU, NOG, CSMD3, KEAP1, LCT, SNAI2, SYP, CCL21, HGF, EGFL8, L1CAM, RPS6KB1, MECOM, ING1, SPACA5,
ORC6, ANXA2, MAP3K21, MYOD1, NTHL1, EYA4, SNCG, BTC, MBTPS1, GOT1, AURKC, MMP13, VWF, STK26, HES7, FSCN3, MTUS1, MTHFD1, FUT7, FGF20, UNC5D, PRPF6, HABP4, ITGAM, WNT11,
RAG2, HNRNPM, PIGP, ABI1, GATA5, FZD5, SP1, TKTL1, DNMT3A, HK2, NLRP6, LGALS8, CYP2S1, DSCAM, CCK, TFF2, RPL27A, OCLN, CASP5, ST14, ZNF148, CNR1, EIF3H, MIR93, NEIL2,
ERCC4, SPINT1, B4GALNT2, CLIC1, MIR183, MAPK12, INSR, DICER1, CLDN8, EIF3CL, RGS19, NDUFS7, EFNB2, DUSP6, FSCN2, EIF4E, NHSL1, MDK, CTCF, UHRF1, IRS2, VIL1, FRZB, JPT1, S100G,
DUT, SPARC, EIF2S3, GUCA2B, ATG7, PTGES2, OSMR, TPM1, IHH, MYO10, USP22, IL22, SCRN1, MUC12, CLEC3B, WNT2B, RABGAP1, PLS3, CCNA2, IL2RA, MSN, DIXDC1, DTL, SFRP4, LGR4,
ITGA3, IGHV1-2, BCL9, IRS1, EPHA3, EIF4EBP3, CD6, SCGB1D1, CCN4, QTRT1, CCND3, FUT8, ZG16B, BTF3, WRN, TRIM28, PTCH1, GJA1, NEU3, ZNF217, RHOB, HBEGF, UNG, SERPINB3, PPP2CA,
ITGA5, FYN, NEIL1, FAT1, IL18, GAL, POR, CXCR1, PTPN3, KAT5, TRAPPC4, HMGA2, PAGE5, CDY2A, MASP2, CD59, CYP2A6, RARB, SLC26A3, KLF6, IL1A, UBD, TK1, RPS6, NOS2,
PSMA7, ANG, HSPD1, EPHA1, AKT2, MTA1, DZIP1, EIF3E, ERCC5, KLK1, MAP3K9, CDK2AP1, MT1G, HOXB8, E2F4, VNN1, PTGER2, TAPBP, RMDN1, C9orf50, THEM6, DDX28, OR6Y1, PIGK, IGF2BP1,
RASAL1, LAMP1, PCLO, TUBB6, RIOX2, MIR22, NUAK1, FAP, FABP1, MAP1LC3B, LARS1, STK36, HMOX1, SOCS3, GSN, ANAPC10, MAP4, DLL1, PLCG1, RPL29, CALB2, B3GNT6, ADRM1, SDF4, PYY,
HNRNPH2, DSCC1, TMPRSS4, EIF4H, HOXB7, MIR214, PCDH11Y, DUSP5, SKP2, ABCC1, ARHGEF28, CDH5, ELANE, NDRG1, LDHB, DCN, PTPRK, LAP3, CELSR3, YBX1, MIR96, DECR1, RPSA, CHKA, PLSCR1,
ZNF835, ZNF304, FAM27E5, ZNF490, CWH43, TCEAL9, MRPL16, TLCD5, GLT1D1, ZNF622, DCAF12L2, PKLR, ANKRD36, RERGL, VSIG10L, RPS6KL1, MRGPRX4, KRTAP12-3, TCEAL3, TCEAL6, RPUSD2, NUDT7, TMEM240, SLC5A9, CCDC18,
PRRG1, CD40, RABEP2, SFT2D3, CES4A, SAT1, TOP3A, RPS6KA2, SELL, SLC35F5, DHX16, MFAP3, AK6, UGT2B4, ANKRD50, TMEM69, ZFC3H1, CCDC83, NME9, FBXW11, BNIP3L, SLCO1B3, CCNH, MAP3K7, SDC1,
POU5F1, CHRDL2, EBAG9, MAGEA3, CHST4, SGK1, TM4SF5, EFNB1, AKR1B10, ATAD3A, XPA, GPX3, ALDH1B1, SFN, MIR15B, SULT1A2, HAS3, ITGA1, RPH3AL, SOX21, ROBO2, MAPRE1, RYK, FZD8, CA1,
CASK, AR, SEBOX, MXRA5, DCXR, FOXO3, MIR222, PLA2G3, SLC22A2, CTSS, ETV3, IGLV2-14, DPP4, JAK2, RASA1, SLC7A5, ASCC3, MCM5, GSTA5, LDHA, KLK14, S100A8, MIB1, EIF3C, CD109,
PLP2, SLCO1B1, WNT5B, CCAR2, PTHLH, NTSR1, PKN1, CXCR3, CDC25B, BCL2L12, CREM, APC2, USP46, BCL2L15, KIAA0753, TJAP1, HAS2, CDC40, ZDHHC1, DPY19L1, NKX2-3, ADAMTSL3, EPG5, EGLN3, RWDD1,
CRY1, ITGA6, HLA-E, PIK3R1, RAD54B, KIF27, HOOK2, C19orf48P, ACP3, CCNE2, CNRIP1, MPG, RPS27A, SLC16A1, PTP4A3, PRDM2, AGR2, RXRA, LIN28B, RIN1, FZD4, SLC5A7, MGP, EEF1A1, MT1F,
MAT2A, F2RL1, IL13, PCDH11X, PIWIL1, DIDO1, MAGEA1, LRRC24, CYP2D7, TEK, IDO1, WEE1, DLC1, PLAT, CD248, ENO2, PRDX4, SPRY1, TGFB1I1, HCAR2, RFC1, THAP11, GAL3ST4, PTK7, MSI1,
AHCY, NHERF2, MMP25, SLFN12, CYP2D6, MYLKP1, PPIL1, CCDC88A, STK4, PIGR, RNF26, PLCE1, PCDH10, NT5E, NRCAM, SERPINB5, FN3K, PROX1, RNASEH2A, NDUFAF2, CLEC4D, ANGPTL4, IGF2BP3, BBC3, ATP12A,
ATP4A, RCC1, NUDT6, HSPA8, CREB1, AMOTL2, CYP2R1, FADD, MAEL, NELL1, HNRNPH1, AKR1C4, CTSL, ICAM5, STK31, SART3, CHI3L1, NUP88, EFNA2, CAMKV, MRPS7, ADGRB2, ROS1, VANGL2, CD27,
MRPS11, MARCKS, IER5L, SAYSD1, DZIP1L, ATXN7L1, SEMA6C, SPINK1, DEFA5, CHRM3, TP63, SDC2, MPIG6B, IFNB1, SLC6A7, SPTA1, ERH, ZKSCAN3, LRRC25, ATP5F1A, G3BP1, PIP, TCN2, SMYD3, RBM39,
CTPS2, HDAC6, KLK7, ST3GAL1, NAMPT, OR4F29, FGF1, LTBP4, LRP6, RPL3, GLI2, PLAUR, RSPO1, HAPLN1, CMTM2, MELK, TLR5, IFITM3, SPART, RAD50, TP73, PTTG1, TIPIN, RSPO3, NUDT1,
ELAC2, IGHA1, PALM2AKAP2, MT1X, NR5A2, IFNG, CLDN18, NME1-NME2, PHACTR3, TAC1, FGF7, ANXA3, LAMP3, ITIH5, B4GALNT1, PSD, IGFBP6, RGMA, ADH4, PGRMC1, UHRF2, FUT2, ABHD2, CD151, FAM107B,
TEKT5, SIL1, TAF1B, CCR2, TENM1, CEMIP, CTBP1, HOXB9, IL1RN, PIWIL2, AFAP1L1, LRATD2, PAK4, GPR137, GMDS, CXCR6, NOB1, RRM1, MIR25, FZD2, CSMD1, TM4SF1, RALA, FARS2, SLC22A3,
CENPA, RETREG1, SRP68, TGFB2, LOXL3, NUMB, TRAK1, CD58, PIGF, ATG5, MPO, TLR2, ZIK1, ARHGAP30, RPS23, SH3RF2, HMGA1, CCN5, KHDRBS1, CDKN2B, ULBP2, PRSS37, RBM38, HNRNPA1, PLA2G4A,
AQP3, RTN4R, CXCL16, GALNT15, SLC39A14, PRRG4, AGO4, CXCL5, DAP, ACE, MEN1, CYP2B6, HEY1, GCG, MYD88, SERPINB6, GAGE12G, ANGPT1, PTS, TRAF3, KIF2C, HTR3A, KLHDC1, IL36RN, MRPL21,
RNF152, GNAI2, TLE6, PSMC6, MICA, CAMK2N2, MEGF6, GSPT2, LRRC3B, CCM2, HSD17B1, EDA2R, SHROOM2, RBM3, CALD1, CD19, STK35, PLBD2, CD69, WDCP, CES3, PLEKHA8, IL17A, SRI, NMT2,
LAPTM4B, BRD7, DMBT1, TLR9, THBS2, TMED3, RAB5IF, EDAR, PTH, CCNG2, FLT3, ACLY, TPT1, CFH, SLC6A1, ZKSCAN7, LYN, PDGFB, NRP1, EIF2S1, HES6, IGSF9, DLGAP5, PPM1L, TM7SF3,
CDY1B, IFNA14, CHST7, ADH1A, NOC3L, ENTR1, B3GALT5, ABO, ANAPC5, MYL12A, ZFYVE21, CEP55, GJB2, GPR15LG, CDC20, EEF1B2, KIF18A, DIP2B, XBP1, FICD, PDGFRA, IGFBPL1, SLC50A1, ADAM10, FCGR1A,
CCL19, OGA, SLC22A9, ESM1, NAPSA, CKS2, MYO1A, YWHAE, CD226, S1PR1, AGER, AQP5, UGT2B28, CTNNBIP1, TNFRSF10D, MAP3K3, MTA2, EFNA1, GATA4, PES1, ERAS, MIR27B, KISS1, PRDX2, AIM2,
CHD5, STC2, TNFRSF19, DESI2, NEDD4, LRRC28, LYZ, PLSCR2, TRAF3IP3, RRM2B, PTK2, RAB32, CAMK2N1, CXCL2, TNFRSF6B, MAP2, ARHGDIB, SAC3D1, ITGB3, USHBP1, FOXM1, EIF5A, DDIT3, CFLAR, ENG,
S100A6, FOXQ1, MYO18B, CEBPB, TNFSF9, APOBEC1, SPHK2, CA8, HES3, IKBKB, GLI3, MAPK15, SMAGP, DSTN, MFGE8, ABCC4, STX1A, PRDX5, PRL, OXA1L, STRADB, TPX2, TGFB3, CCN1, ZNF143,
EPS8, GJD3, NEK2, SLC5A5, CSNK1A1, EFNA5, PPIA, FMN2, ROBO1, FOXF1, PRAC1, CAPN9, PI3, HMX2, GC, FDXR, MIR217, CHD6, YWHAZ, CASP10, S100A10, ART1, DKKL1, CYP19A1, SLC10A3,
NF1, VCAN, GAL3ST3, MORN2, CEACAM4, FGFBP1, CA2, GDF10, WNT3, GHRL, CDK5RAP3, FFAR2, APPL1, TRRAP, TP53TG3, RUVBL2, DGCR8, LUM, RPS6KA6, IARS1, E2F1, F10, PDIK1L, FOLH1, ODAD3,
MIER3, EDRF1, ETS2, HFE, CDH11, EVI2B, FOLR1, GAS7, HIPK2, PHB1, NKX2-1, PRR15, MAPKAPK3, COMMD10, PCDHG@, LMTK3, ID1, MAP7, NR4A2, SOX4, NMB, EPAS1, PLD2, HDAC5, DHX32,
LMBR1L, BUB3, MICU3, MICU2, WT1, APMAP, PLK3, SNX1, PTPRM, MIR210, LMNB1, LRP5, DCLK3, ELF3, SRSF1, EPHA4, PFKFB3, HEPHL1, TRMT9B, SEMA4G, ATIC, BARD1, GNB5, ADA, TAMALIN,
SPDEF, CREBBP, TUBB, ADAMTS15, PTBP1, MAP3K2, UQCR10, MAP2K1, STC1, AGO3, THSD1, NIBAN3, INHBB, PINX1, EDN1, YY1, ACVR2B, SULF1, GABRE, KCTD2, STMN1, CD40LG, ADK, ORM2, SLC10A2,
ARHGAP35, COASY, SNRPD3, APOA1, TRIM41, USH1C, NXPE4, RIPK1, SMAD5, DACT1, ANXA1, ZNF146, SH3GLB1, SLC25A26, IRF6, HK1, WDR20, SPRR2A, TNFRSF10C, MRPL1, RGS11, HSD17B2, TCF4, COL11A1, CPE,
AKAP3, ZNF277, REEP6, NEDD9, PRSS22, MCM4, EDNRA, AKR1C1, NELL2, INHBA, FOXP2, EIF4EBP2, LIMA1, RPL19, ARMC10, UPK3A, ANKRD11, NBL1, KRT17, SSPN, KERA, RHD, XAGE1B, KRT4, GLE1,
S100A14, GRHL1, CYLD, CPS1, RHCE, ANGPTL7, RNASE1, WIPF2, POLK, ANO1, KRT5, ZXDC, CD3E, OCM2, PHF12, ZNF703, OCM, CARTPT, SLC25A13, LSS, EPHA10, GNAS, MCM6, HCRT, RAB2B,
CCNB2, KIT, PPY, PPM1H, MAP3K7CL, TTYH2, B3GNT7, MCCC1, TRAC, ABCA9, CHST5, CD22, RFC2, PCSK6, LRBA, PMP2, ABCA10, ABCA6, SLC29A1, PGBD1, QTMAN, ZFTRAF1, PEX2, SEC63, RIN3,
EPHA6, DSC1, HMX1, NMUR2, UVRAG, BMP5, F12, MANEAL, MAGEE1, MANEA, CALB1, CD72, HAUS3, SLC45A3, CGN, BMP1, MCM3, HAT1, IL11RA, ESAM, UST, SLC2A5, CHRD, LRPAP1, RNASE2,
PEX19, TFF1, HSPH1, ABCG8, KHK, ANXA11, CD2BP2, CCT2, CCKAR, FCGBP, CD7, VHL, ARSH, RPL13A, DCD, SENP3, IFNA21, SHD, ADGRE5, RHOT2, GOLGA5, KRT14, TXNL4B, IL9, BCAP29,
BRD4, INSL3, ADH7, EPHA5, MSLN, HEXB, SLC34A1, PTPRE, PABPC1, GP5, IMP3, PCSK9, MRPL3, KPTN, PTPRC, ZDHHC9, RAET1E, NWD1, EIF3K, SLC35B3, RTN4RL2, GREM2, PRRC2C, NCKAP1L, ABCA5,
KCTD12, B4GALT5, LEMD1, ALDH3A1, CPZ, ADAP2, TRPV5, AMPH, CCR1, MLANA, ABCA8, CLEC4G, IGFBP5, COL13A1, KRT1, PHC2, PFAS, DUSP11, MLKL, IL5, RAB25, PLEKHB1, GRIN3B, TOPORS, SUPT20H,
NAP1L1, NOTCH3, FAM215A, M6PR, TRAPPC10, SULT1E1, PTPRN2, KDM3A, SELENOW, PCSK7, PPP1R9B, RPIA, OSGIN2, DSG1, NOTCH4, SMPD2, RGCC, MARK3, PNPT1, RASA4, TMPRSS11D, MS4A8, IL24, IFNA17, DHDH,
LAPTM5, PDCL2, CFD, HAL, LAIR2, TCN1, SPRR1B, PF4V1, PRB2, NDUFS4, C11orf40, NDUFAB1, WDFY2, PSMB4, ST6GALNAC1, LTA4H, SPRR3, DCK, CELA1, DEFA6, TMEM8B, ZNF165, CAD, CELA3B, SCX,
DOCK5, DOCK2, CSGALNACT1, CSH1, JAK3, TMSB4X, SON, CNOT2, CSH2, CXCL3, FKBP1A, HDAC8, MIR186, PF4, ITGAE, SLC18A2, CA4, TACR2, WAPL, GP6, CA3, CTSA, NR0B1, PIAS1, TRADD,
LPO, CSPG5, HES4, TNFAIP6, RECQL5, MMP21, CCN6, ID4, COL12A1, SMCO4, RPS18P12, MAP3K1, ZBTB48, RPS18, MTMR3, ITGAL, ARHGAP6, THBD, CD53, ELAVL3, SCRT1, CBLIF, TCF3, LCP2, IRF2,
RORC, TNFRSF25, PPAT, NEUROD1, MID2, HSF4, HYLS1, SYNJ2BP, GPR139, CREB3L4, NDUFS2, NAGPA, RAB11FIP1, TERF2IP, KRT79, CPA6, MTCH2, TFPI, NPS, FERMT1, SRR, COXFA4, YPEL3, PRKAR2B, FAM133B,
HS3ST4, VWA2, FBXO39, CAV2, FYB1, POMC, AHRR, NECTIN2, POLI, OXT, CLDN24, CFTR, MIA2, NHP2, RHOBTB1, PFKFB4, SMC3, DNAJB8, ZNF708, ZNF138, PLS1, RAB2A, SOCS2, GOLPH3L, PRDX6,
ICAM2, UBE2V2, GATA3, CNMD, ZBTB35, POFUT1, NEK11, VSIG1, HELZ, RBFOX2, ANXA10, RTL8C, TUBB2A, CD274, DDT, MGAT4C, CYTL1, TRIP4, GRM8, PLA2G2F, SPRED3, LRATD1, PFKFB1, H1-5, ANKRD27,
NUCB1, KMT2A, APRG1, NRARP, VAV3, POLR2A, RIPK3, TAS2R14, PDE3A, ETHE1, GLG1, BCAM, LALBA, SNRK, IL7, EEF1D, TRO, GALNT1, MIP, PDP1, ARHGEF17, KCNK16, PSAT1, ZNF202, SRPRB,
DNASE1L3, SH3BP4, ST6GALNAC2, FKBP4, NID1, SOX12, AP1G1, AAMP, CFAP410, RAB3D, BCAT2, RHOXF1, SLC2A6, CCNB1IP1, PLEKHO1, TANK, KCMF1, TNFSF4, GAS2, NEU4, SDCCAG8, TBPL1, UBQLN3, ROR2, ITPKB,
CCNC, SLCO6A1, IL32, EPRS1, SLC31A1, ST6GALNAC3, CDHR2, SNW1, CERS2, MAN2B1, ADM2, FAM3D, KCNK15, IFNA8, FSTL5, AGO1, XPO1, FLOT2, NFAM1, RPL37, PTPRA, GUCA2A, WNT9A, PIWIL3, CTAGE1,
NEMF, CABLES1, B4GALT1, IGFBP4, MVP, NBPF1, CPSF6, SLC22A11, BATF3, TLE4, ST3GAL4, CAMK2G, HSPA14, ZNF132, ARMC3, GPR6, CPD, RBM8A, RBPMS, RACK1, H1-10, BMP6, CLCN4, TJP2, CXCL14,
LAMP2, ADORA3, CSF3R, GRIK4, GSS, HSPA1A, P2RY6, IDH2, MYADM, FUS, LY75, C1orf167, GPSM1, KDM4D, PPWD1, DEFA1B, DEFA1, APOB, PPM1G, TYK2, CALCA, INTU, NETO2, LRRFIP2, GPR39,
CYBB, AFDN, BFAR, UGT2B7, MBD2, ABCA2, CSN2, EIF1AX, SLC44A2, FBXO32, MYL12B, GFRA1, AMH, SLCO1C1, CYGB, FCER1G, HMGCS2, PMEL, AKR1C2, KIF13B, PCBD1, DYRK1B, LTBR, PTN, PDZD4,
DSP, PRG1, AKAP8L, RAB1B, AOX1, EIF4G1, APCDD1, IDH1, SRP9P1, SRP9, NEU2, HSF1, TGM1, SLCO4A1, ACR, ATR, MRPL40, AICDA, SLC15A4, BBS2, CUEDC2, SUSD2, IL17F, CAVIN2, CIAPIN1,
SELPLG, TSPAN3, STAT6, CLPTM1L

Set: intestinal cancer
A gastrointestinal system cancer that is located_in the intestine. (Human Disease Ontology, DOID_10155)
